microRNA set: NONHSAG037163
Species: Homo sapiens
Database: miEAA, NPInter mature

microRNAs (5):
- hsa-miR-708-3p
- hsa-miR-151a-3p
- hsa-miR-28-3p
- hsa-miR-3139
- hsa-miR-409-5p
